proton-transporting ATP synthase complex assembly
Saccharomyces cerevisiae S288C, Gene Ontology annotations

The aggregation, arrangement and bonding together of a proton-transporting ATP synthase (also known as F-type ATPase), a two-sector ATPase found in the inner membrane of mitochondria and chloroplasts, and in bacterial plasma membranes.

Identifier: GO:0043461
Synonyms: F-type ATPase complex assembly
Parent terms: is a proton-transporting two-sector ATPase complex assembly
Child terms with annotated genes: mitochondrial proton-transporting ATP synthase complex assembly (12)
Aspect: biological process
Evidence codes: IEA electronic annotation

Genes annotated directly (1):
- ATP12 (ATP synthase complex assembly protein ATP12): involved in, IEA

Further genes annotated to more specific terms (11):
- ATP10 (Atp10p)
- ATP11 (Atp11p)
- ATP14 (F1F0 ATP synthase subunit h)
- ATP18 (F1F0 ATP synthase subunit i)
- ATP23 (putative metalloprotease)
- ATP25 (Atp25p)
- FMC1 (Fmc1p)
- INA17 (Ina17p)
- INA22 (Ina22p)
- OXA1 (membrane insertase OXA1)
- SSC1 (Hsp70 family ATPase SSC1)
